endonucleolytic cleavage of tricistronic rRNA transcript (SSU-rRNA, 5.8S rRNA, LSU-rRNA)
Arabidopsis thaliana, Gene Ontology annotations

Endonucleolytic cleavage of a pre-rRNA molecule originally produced as a tricistronic rRNA transcript that contains the Small SubUnit (SSU) rRNA, the 5.8S rRNA, and the Large SubUnit (LSU) rRNA, in that order, from 5' to 3' along the primary transcript. Primary ribosomal RNA transcripts with three genes, in this order, are produced in the nuclei of many eukaryotic species, including S. cerevisiae.

Identifier: GO:0000479
Parent terms: is a rRNA processing
Child terms with annotated genes: endonucleolytic cleavage in ITS1 to separate SSU-rRNA from 5.8S rRNA and LSU-rRNA from tricistronic rRNA transcript (SSU-rRNA, 5.8S rRNA, LSU-rRNA) (11); cleavage in ITS2 between 5.8S rRNA and LSU-rRNA of tricistronic rRNA transcript (SSU-rRNA, 5.8S rRNA, LSU-rRNA) (4); endonucleolytic cleavage to generate mature 3'-end of SSU-rRNA from (SSU-rRNA, 5.8S rRNA, LSU-rRNA) (2); endonucleolytic cleavage to generate mature 5'-end of SSU-rRNA from (SSU-rRNA, 5.8S rRNA, LSU-rRNA) (5); endonucleolytic cleavage in 5'-ETS of tricistronic rRNA transcript (SSU-rRNA, 5.8S rRNA, LSU-rRNA) (6)
Aspect: biological process
Evidence codes: IBA biological aspect of ancestor

Genes annotated directly (1):
- AT1G06720 (P-loop containing nucleoside triphosphate hydrolases superfamily protein): involved in, IBA

Further genes annotated to more specific terms (20):
AT1G15250, AT1G26530, AT1G52300, AT2G37990, AT2G46230, AT3G11964, AT3G16080, AT3G24080, AT3G53890, AT4G30990, AT5G11010, AT5G14050, AT5G22100, AT5G27700, EMB2271, EMB2762, POP1, PUM23, TOZ, YAO
